# chemical homeostasis

Organism: Saccharomyces cerevisiae S288C
Source: Gene Ontology annotations
Aspect: biological process
Evidence codes: IEA electronic annotation

Any biological process involved in the maintenance of an internal steady state of a chemical.

Genes annotated directly (1):
- QDR3 (Qdr3p): involved in, IEA

Further genes annotated to more specific terms (270):
VPH1, APQ12, OSH6, MDM31, TRK2, PHM8, GRX7, NHX1, CUP2, SSQ1, GIS4, MAC1, FMP27, HHT2, LRO1, GLT1, UIP4, TCB2, FRE4, ECM27, OCT1, ATC1, ILT1, TMN3, SIT1,
GRX6, VMA11, JAC1, VMA2, MEH1, CQD1, PDR18, PMR1, VMA10, CTH1, GNP1, ERG29, TCB1, IZH2, TMN2, BRR6, VPS3, GGC1, AFT2, PDR5, RGT2, GRX5, YPQ1, NFS1, ERV1,
GEX2, RTC2, VTC3, FRE6, SCO2, IZH3, TOK1, VTC2, GRX4, FET3, TRK1, GEX1, GLK1, PFK2, MGA2, RAV1, CLD1, LOA1, LSO2, VOA1, VMA9, YCX1, GPB2, SLF1, ICT1,
FRE2, ORM2, SOD1, SMF3, YNR021W, VPS45, VTC5, CQD2, DGA1, ATX2, MDM10, ATO3, PFK1, SKY1, VPH2, VMA4, VHS3, BTN2, SPF1, FLC2, VMA7, HAA1, LSO1, TCB3, ROD1,
SCO1, MDM38, ORM1, MDM12, PHO85, EMI2, PMC1, GPB1, VPS51, GRX3, GPR1, MCP1, UTR1, SAC1, MMM1, KCS1, PPZ2, VPS54, PMA1, ATM1, MAM3, RRG1, VTI1, TIS11, PER1,
PPZ1, VNX1, YFH1, ASG1, VAM7, YPQ2, FRE1, COA6, BOL2, GLC7, IST2, BOL1, FRE7, VMA6, MMT2, YHC3, LPL1, VPS52, CCC2, UGA3, CNA1, PMA2, VMA22, REG2, FTH1,
CSG2, MTM1, BOL3, YPR170W-B, MEP1, HMX1, EMP70, SAT4, PGM2, IZH4, TSC3, MMT1, ARN2, VMA8, VMA13, CRZ1, CRG1, ALR2, AIM14, HXK2, ALY2, MEP2, SMF2, GEM1, LCB2,
ECM18, ZRC1, AFT1, ENA5, VAM3, FUN14, HOI1, COS3, ZRT3, ENA2, SKP1, SYG1, CCC1, VPS53, YLR126C, YKE4, NHA1, TPK2, VCX1, GDT1, TDA4, SEI1, COT1, MDM1, ICE2,
YPK9, MNR2, PIC2, FET5, ISU1, YCK2, FRE3, BRL1, ALE2, VHC1, ADY2, MDM32, MCO10, CNB1, DBF2, GMC1, YFT2, HHT1, SCS3, SET1, HAL5, LDH1, ISU2, FRE5, GPA2,
YPI1, ARH1, BOR1, CTR2, CSF1, CMP2, MSC2, VMA5, MDM34, KKQ8, NGK1, PCA1, VMA3, HRK1, GEF1, SMF1, MEP3, ICS3, PTK2, HXK1, RAV2, VIP1, LCB1, STV1, ENB1,
SNQ2, ATX1, STB3, CRD1, ATO2, NYV1, ALY1, VMA1, ENA1, YVC1, VMA16, FYV5, SNF3, FRE8, ARN1, ALR1, IZH1, PHO80, SPT23, YCK1

Identifier: GO:0048878
Parent terms: is a homeostatic process
Child terms with annotated genes: carbohydrate homeostasis (18); monoatomic ion homeostasis (182); intracellular chemical homeostasis (226); lipid homeostasis (55); inorganic ion homeostasis (129)
